Ribose phosphate diphosphokinase complex
Homo sapiens, Enrichr library Jensen COMPARTMENTS

Set type: proteins located in a subcellular compartment
Resource: http://compartments.jensenlab.org/

Genes (39):
ACAT1, ACAT2, AGXT, ALDOB, AMELX, ASNS, F12, GATD3, GJB1, GLUL, GOT1, GOT2, HPRT1, ITGA1, KLHL27, KRT19, KRT8, LAMP2, MFN2, MSMB, MTRFR, NID2, PHGDH, PPAT, PRPS1,
PRPS1L1, PRPS2, PRPSAP1, PRPSAP2, PSAP, SHMT1, SHMT2, SLC22A12, SMARCC2, SMC1A, TPI1, UMOD, XRCC5, XRCC6
